negative regulation of cholesterol biosynthetic process (GO:0045541)
Rattus norvegicus, miEAA, GO Annotations indirect mature

microRNAs (1):
- rno-miR-1-3p
